Organism: Homo sapiens
Source: ChEA3 tissue library, all tissues
Content: genes co-expressed with the factor in samples of this tissue

Co-expressed genes (300):
MTCO1P19, PTBP2, TRIP11, DMTF1, MORF4L1, RO60, GBP3, SRSF3, ATG12, RIF1, PCM1, THOC1, ENAH, SRP9, CCND2, MARCKS, CHD7, SETD2, ZNF451, HDAC2, PGAP1, CXADR, ORC2, ATRX, TIAM2,
BAZ2B, INTS6, USP33, ATF7IP, IFT81, GPR22, GPBP1, UBE2N, FUBP1, CALM2, NEMF, ZNF714, ANKRD36, AC092835.2, SMARCAD1, ZNF292, ZNF721, SMC3, BCLAF1, MBD5, ANKRD36C, PKN2, PAXBP1, RPL7L1P3, ARRDC3,
SMG1P5, PLPP6, TET1, FNBP1L, CCDC138, XRCC2, PRPF40A, IGDCC4, BZW2, ZNF770, RBBP4, CENPF, ARID2, TIA1, KATNBL1, TP53BP1, ENSAP2, SHPRH, NAA15, NEK2P4, CCDC90B, PDS5B, C3orf70, ORC3, RBPJ,
UBA6, ESCO1, RP4-635A23.3, ASNSD1, ERCC6L2, CEP162, PPP1R12A, RP11-1114A5.6, TCERG1, ZNF93, ZNF124, HNRNPDL, JMJD1C, ZNF286A, CBX5, RP3-509I19.1, MRPL42, CREB1, CPLANE1, PAFAH1B2, PHIP, WNK3, RP13-122B23.9, TCF4, CKAP2,
SOX11, ZNF121, SKA2, ZNF772, MGA, MMS22L, MAPK1IP1L, NAA16, LCOR, CEP170, PFN2, SMC6, RANBP2, HNRNPA1P36, RTTN, SRSF10, TIGD1, RANBP17, SGO2, RLF, UTP20, STMN1, ARV1, RB1CC1, SNRPE,
SUGT1, HAUS6, DNTTIP2, EIF4E, MPHOSPH9, SOX4, APC, SRSF6, ALG10B, WTAP, TAOK1, UBE3A, USP47, VMA21, ZNF480, RP4-635E18.9, KLHL28, ARHGAP5, ZNF92, NR2C1, CCNG1, RP11-16E23.4, KIDINS220, SACS, FAM171B,
NHSL1, LDHAL6A, RAB18, SUMO1, CAND1, KCNV1, ANGEL2, ZNF91, UGGT2, ZFP37, RPL5P33, CDC42BPA, NSD3, RASAL2, CEP350, G2E3, SCAF11, C6orf62, BBS7, CNEP1R1, PPP6R3, NREP, QSER1, THUMPD1, HELLS,
LRRC7, ZMYM1, NUDT21, DIS3, PHF6, PSMC6, BIRC6, AASDHPPT, GEN1, PPP1CB, RICTOR, REV3L, ZNF519, TPP2, PPP2R5E, DCP2, AKAP5, TBL1XR1, RAP1GDS1, ZNF546, VEZT, ZNF460, BTF3L4, TPR, SMC5,
XRCC5, C1GALT1, ETNK1, SUV39H2, RP11-4M23.4, TRDMT1, GLMN, NRG4, BDP1, FAM117B, ATAD5, ZFR, U2SURP, RAD52, RPL13P4, SLC30A9, ASPM, KIF2A, PYROXD1, GNAI3, GOLGB1, ZNF621, CBR4, PHAX, RP5-1065J22.4,
INTU, DPYSL2, AP002962.1, C2orf69, RP11-638I8.1, RP11-611O2.3, SBNO1, MYEF2, DNAJB14, CCNT1, ZRANB2, SRGAP2B, ZBED5, IL21, CWC27, N4BP2L2, ANKRD10, HLTF, TRIM59, RAB21, NAE1, BMS1P1, NXNL2, DHODH, DCLRE1C,
ZMYM2, HACD3, MARCHF7, FGD4, PPP2R3A, CHD1, MARCHF6, TRAPPC13, STX8P1, RPAP2, ZNG1B, NUP155, SRSF7, SMARCA5, TTC21B, BZW1, DCUN1D1, HNRNPH1, ZNF678, SSB, CEP95, WSB1, TBCK, INTS2, GTF2H2C,
KIF21A, LARP4, MTX3, ZNF84, HAT1, MDM4, ZNF280C, ZNF883, MSMO1, VBP1, ZNF280D, SEPTIN7, PPIL4, POLR2B, SETBP1, KIAA1958, TUT4, DDX5, SEMA3A, NEDD1, FGF13, PAPOLA, CCDC88A, ZNF37A, CTD-2311M21.2

Transcription factor: ZNF644 (zinc finger protein 644)
